# OXANDROLONE

Organism: Homo sapiens
Source: DSigDB
Evidence: text mining of abstracts

Genes named with it (1):
- GGH (gamma-glutamyl hydrolase): PMID 20105186, 20971614, 21881814, 24776783, 20733274, 24751470
